positive regulation of protein localization to cell-cell junction
Gallus gallus, Gene Ontology annotations

Any process that activates or increases the frequency, rate or extent of protein localization to cell-cell junction.

Identifier: GO:0150107
Parent terms: is a regulation of protein localization to cell-cell junction; is a positive regulation of protein localization
Regulates: positively regulates protein localization to cell-cell junction
Aspect: biological process
Evidence codes: IEA electronic annotation

Genes annotated directly (3):
- CTNND1 (catenin delta 1): involved in, IEA
- PECAM1 (platelet and endothelial cell adhesion molecule 1): involved in, IEA
- DSG2 (desmoglein 2): involved in, IEA
